# Cyclin D associated events in G1

Organism: Rattus norvegicus
Source: Reactome, Enrichment Map gene sets
Note: members projected from human orthologs

Genes (45):
Cdkn1b Ccne1 Cdk7 Ppp2r3b Cdk6 Ccnh Ccne2 Rbl2 Ccnd2 Ppp2r1a E2f1 Abl1 Ppp2r2a Ubb Lyn E2f5 Cdkn1c Cdk2 Cdk4 Cdkn2b Ubc Cul1 Ppp2ca Ubbl1 Tfdp2
Rbl1 E2f4 Mnat1 Tfdp1 Ppp2cb Src Ppp2r1b Cdkn1a Jak2 Ccnd1 E2f2 Rb1 Cdkn2d E2f3 Skp1 Ccnd3 Cks1b Rps27a Skp2 Ptk6

Identifier: 10183719
